Organism: Gallus gallus
Source: Gene Ontology annotations
Aspect: biological process
Evidence codes: IBA biological aspect of ancestor; IEA electronic annotation; ISA sequence alignment; ISS sequence or structural similarity

Genes annotated directly (5):
- MTPN (myotrophin): involved in, ISS
- PABIR1 (PABIR family member 3): involved in, ISS
- RPTOR (regulatory associated protein of MTOR complex 1): involved in, IBA; IEA
- SUPV3L1 (Suv3 like RNA helicase): involved in, IEA; ISS
- TGFB2 (transforming growth factor beta 2): involved in, IEA; ISS; ISA PMID:10401723

Genes annotated directly: involved in, IEA (26):
- ADAM10 (ADAM metallopeptidase domain 10)
- ADAM17 (ADAM metallopeptidase domain 17)
- BRAT1 (BRCA1 associated ATM activator 1)
- CDC42 (cell division cycle 42)
- CDKN2AIP (CDKN2A interacting protein)
- CEP43 (centrosomal protein 43)
- DDX49 (DEAD-box helicase 49)
- EGFR (epidermal growth factor receptor)
- EIF4G1 (eukaryotic translation initiation factor 4 gamma 1)
- EIF4G2 (eukaryotic translation initiation factor 4 gamma 2)
- ERBB2 (erb-b2 receptor tyrosine kinase 2)
- EXOSC2 (exosome component 2)
- HDGFRP2 (hepatoma-derived growth factor-related protein 2)
- HYAL1 (hyaluronoglucosaminidase 1)
- INO80 (INO80 complex subunit)
- KLHL22 (kelch like family member 22)
- LGI1 (leucine rich glioma inactivated 1)
- PSMD10 (proteasome 26S subunit, non-ATPase 10)
- SDCBP (syndecan binding protein)
- SFN (stratifin)
- SFRP1 (secreted frizzled related protein 1)
- SFRP2 (secreted frizzled related protein 2)
- SLC25A33 (solute carrier family 25 member 33)
- TRIM32 (tripartite motif containing 32)
- YAP1 (Yes associated protein 1)
- ZNF639 (zinc finger protein 639)

Further genes annotated to more specific terms (28):
- RIMS1 (regulating synaptic membrane exocytosis 1)
- DSCAM (DS cell adhesion molecule)
- POU4F2 (POU class 4 homeobox 2)
- SYT4 (synaptotagmin 4)
- ISLR (immunoglobulin superfamily containing leucine rich repeat)
- EFNA5 (ephrin A5)
- SYT17 (synaptotagmin 17)
- MUL1 (mitochondrial E3 ubiquitin protein ligase 1)
- SEMA4D (semaphorin 4D)
- SEMA7A (semaphorin 7A)
- CPNE9 (copine family member 9)
- ITSN2 (intersectin 2)
- RASAL1 (RAS protein activator like 1)
- ZFYVE27 (zinc finger FYVE-type containing 27)
- ISLR2 (immunoglobulin superfamily containing leucine rich repeat 2)
- VIM (vimentin)
- BMPR2 (bone morphogenetic protein receptor type 2)
- MAP3K13 (mitogen-activated protein kinase kinase kinase 13)
- CDH2 (cadherin 2)
- TWF2 (twinfilin actin binding protein 2)
- JUP (junction plakoglobin)
- PARK2 (parkin RBR E3 ubiquitin protein ligase)
- NTRK2 (neurotrophic receptor tyrosine kinase 2)
- TRPV2 (transient receptor potential cation channel subfamily V member 2)
- GOLGA4 (golgin A4)
- NTN1 (netrin 1)
- LOC101748755 (copine-5-like)
- IGF1 (insulin like growth factor 1)

GO term: positive regulation of cell growth
Any process that activates or increases the frequency, rate, extent or direction of cell growth.
Identifier: GO:0030307
Synonyms: up regulation of cell growth; up-regulation of cell growth; upregulation of cell growth
Parent terms: is a regulation of cell growth; is a positive regulation of growth; is a positive regulation of cellular process
Regulates: positively regulates cell growth
Child terms with annotated genes: positive regulation of axon extension (15); positive regulation of collateral sprouting (3); positive regulation of cell growth involved in cardiac muscle cell development (1); positive regulation of dendrite extension (9)
